# GOBP_REGULATION_OF_AMINE_TRANSPORT

Organism: Homo sapiens
Source: MSigDB 2026.2.Hs, GO biological process

regulation of amine transport

Members (66):
ABAT, ACE2, ADORA1, ADORA2A, ADORA3, ADRA2A, ADRA2B, ADRA2C, ARL6IP1, ARL6IP5, ATP1A2, AVP, AVPR1A, CARTPT, CHGA, CHRNA3, CHRNA4, CHRNA6, CHRNB2, CLTRN, CXCL12, DRD2, DRD3, DTNBP1, FFAR3,
FGF20, GABBR1, GDNF, GHSR, GRK2, GRM2, GRM5, GRM7, HTR2A, ITGB1, KCNA2, KCNB1, KMO, LEP, NPY5R, NTSR1, OPRK1, OXT, P2RY1, PER2, PNOC, PRKN, RAB3GAP1, RGS2, RGS4,
SLC12A2, SLC17A8, SLC18A3, SLC38A2, SLC38A3, SLC43A1, SLC43A2, SLC7A5, SNCA, STX1A, STXBP1, SYT1, SYT11, SYT4, TACR2, TNF

Exact source: GO:0051952
